Organism: Homo sapiens
Source: Harmonizome dataset HPO Gene-Disease Associations
Set type: phenotype
Association: gene-phenotype associations by mapping disease genes to disease phenotypes
Measurement: association by data aggregation

Genes (7):
BDNF, GDNF, RET, PHOX2B, NME1, ASCL1, EDN3

Gene list: ganglioneuroblastoma
A moderately malignant neoplasm composed of primitive neuroectodermal cells dispersed in myxomatous or fibrous stroma intermixed with mature ganglion cells. It may undergo transformation into a neuroblastoma. It arises from the sympathetic trunk or less frequently from the adrenal medulla, cerebral cortex, and other locations. Cervical ganglioneuroblastomas may be associated with HORNER SYNDROME and the tumor may occasionally secrete vasoactive intestinal peptide, resulting in chronic diarrhea.. A neuroblastic tumor characterized by the presence of neuroblastic cells, ganglion cells, and a stroma with Schwannian differentiation constituting more than fifty-percent of the tumor volume. There are two histologic subtypes identified: ganglioneuroblastoma, intermixed and ganglioneuroblastoma, and nodular.|A moderately malignant neoplasm composed of primitive neuroectodermal cells dispersed in myxomatous or fibrous stroma intermixed with mature ganglion cells. It may undergo transformation into a neuroblastoma. It arises from the sympathetic trunk or less frequently from the adrenal medulla, cerebral cortex, and other locations. Cervical ganglioneuroblastomas may be associated with HORNER SYNDROME and the tumor may occasionally secrete vasoactive intestinal peptide, resulting in chronic diarrhea (MeSH).|A neuroblastic tumor characterized by the presence of neuroblastic cells, ganglion cells, and a stroma with Schwannian differentiation constituting more than fifty-percent of the tumor volume. There are two histologic subtypes identified: ganglioneuroblastoma, intermixed and ganglioneuroblastoma, nodular. (Experimental Factor Ontology, EFO_0000502)
Link: http://compbio.charite.de/hpoweb/showterm?id=HP:0006747
